# positive regulation of neurogenesis (GO:0050769)

Organism: Danio rerio
Source: FishEnrichr library GO Biological Process 2018
Set type: genes annotated to a Gene Ontology biological process

Genes (29):
- tcf3b (transcription factor 3b)
- brinp2 (BMP/retinoic acid inducible neural specific 2)
- prdm1a (PR domain containing 1a, with ZNF domain)
- atoh7 (atonal bHLH transcription factor 7)
- brinp3b (BMP/retinoic acid inducible neural specific 3b)
- lgals2a (galectin 2a)
- mdkb (midkine b)
- nlk1 (nemo-like kinase, type 1)
- dct (dopachrome tautomerase)
- neurod6a (neuronal differentiation 6a)
- ascl1a (achaete-scute family bHLH transcription factor 1a)
- hdac1 (histone deacetylase 1)
- tcf12 (transcription factor 12)
- si:ch211-269m15
- fgf19 (fibroblast growth factor 19)
- zc4h2 (zinc finger, C4H2 domain containing)
- gata3 (GATA binding protein 3)
- fgf3 (fibroblast growth factor 3)
- tcf3a (transcription factor 3a)
- nsmfb (NMDA receptor synaptonuclear signaling and neuronal migration factor b)
- ascl1b (achaete-scute family bHLH transcription factor 1b)
- shtn1 (shootin 1)
- olig2 (oligodendrocyte lineage transcription factor 2)
- brinp3a
- neurod4 (neuronal differentiation 4)
- impact (impact RWD domain protein)
- neurog1 (neurogenin 1)
- lef1 (lymphoid enhancer binding factor 1)
- brinp1 (BMP/retinoic acid inducible neural specific 1)
